chemical compound accumulation: decreased (citrate anion)
Saccharomyces cerevisiae S288C, Saccharomyces Genome Database phenotype annotations

Parent terms: is a chemical compound accumulation: decreased

Genes whose perturbation gives this phenotype (2):
- PCK1 (phosphoenolpyruvate carboxykinase PCK1): overexpression, classical genetics PMID:32104690
- CDC48 (AAA family ATPase CDC48): conditional, classical genetics, 0.7-fold decrease in citrate relative to wt PMID:36761826
